Gene list: GOBP_ISOPENTENYL_DIPHOSPHATE_BIOSYNTHETIC_PROCESS
Species: Mus musculus
Database: MSigDB 2026.2.Mm, GO biological process
Description: isopentenyl diphosphate biosynthetic process
Exact source: GO:0009240

Members (8):
- Acat2 (acetyl-Coenzyme A acetyltransferase 2)
- Hmgcr (3-hydroxy-3-methylglutaryl-Coenzyme A reductase)
- Hmgcs1 (3-hydroxy-3-methylglutaryl-Coenzyme A synthase 1)
- Idi1 (isopentenyl-diphosphate delta isomerase)
- Idi2 (isopentenyl-diphosphate delta isomerase 2)
- Mvd (mevalonate (diphospho) decarboxylase)
- Mvk (mevalonate kinase)
- Pmvk (phosphomevalonate kinase)
